Organism: Homo sapiens
Source: miEAA, Published cell specific mature

microRNAs (1):
- hsa-miR-4688

microRNA set: Cd8-positive, alpha-beta t cell
